GO term: 3' overhang single-stranded DNA endonuclease activity
Species: Schizosaccharomyces pombe
Database: Gene Ontology annotations
Description: Catalysis of the hydrolysis of ester linkages within 3' overhang single-stranded deoxyribonucleic acid by creating internal breaks.
Identifier: GO:1990599
Synonyms: 3' overhang single-stranded DNA endodeoxyribonuclease activity
Parent terms: is a single-stranded DNA endonuclease activity
Aspect: molecular function
Evidence codes: IDA direct assay

Genes annotated directly (1):
- rad16 (DNA repair endonuclease XPF): enables, IDA PMID:25203555
